GO term: negative regulation of microtubule depolymerization
Species: Danio rerio
Database: Gene Ontology annotations
Description: Any process that stops, prevents, or reduces the frequency, rate or extent of microtubule depolymerization; prevention of depolymerization of a microtubule can result from binding by 'capping' at the plus end (e.g. by interaction with another cellular protein of structure) or by exposing microtubules to a stabilizing drug such as taxol.
Identifier: GO:0007026
Synonyms: down regulation of microtubule depolymerization; down-regulation of microtubule depolymerization; downregulation of microtubule depolymerization; microtubule stabilization; negative regulation of microtubule disassembly
Parent terms: is a negative regulation of microtubule polymerization or depolymerization; is a regulation of microtubule depolymerization; is a negative regulation of protein depolymerization; is a negative regulation of supramolecular fiber organization
Regulates: negatively regulates microtubule depolymerization
Aspect: biological process
Evidence codes: IBA biological aspect of ancestor; IEA electronic annotation

Genes annotated directly (1):
- clasp1a (cytoplasmic linker associated protein 1a): involved in, IEA

Genes annotated directly: involved in, IBA (6):
apc, apc2, camsap1b, camsap2a, camsap3, si:ch211-266i6.3
